Organism: Xenopus laevis
Source: Gene Ontology annotations
Aspect: molecular function
Evidence codes: IEA electronic annotation

Genes annotated directly (1):
- tph1.L: enables, IEA

GO term: tryptophan 5-monooxygenase activity
Catalysis of the reaction: L-tryptophan + tetrahydrobiopterin + O2 = 5-hydroxy-L-tryptophan + 4-alpha-hydroxytetrahydrobiopterin + H2O.
Identifier: GO:0004510
Synonyms: L-tryptophan hydroxylase activity
Parent terms: is a oxidoreductase activity, acting on paired donors, with incorporation or reduction of molecular oxygen, reduced pteridine as one donor, and incorporation of one atom of oxygen
